# glycine biosynthetic process

Organism: Candida tropicalis MYA-3404
Source: Gene Ontology annotations
Aspect: biological process
Evidence codes: IEA electronic annotation

The chemical reactions and pathways resulting in the formation of glycine, aminoethanoic acid.

Genes annotated directly (1):
- DFR1 (dihydrofolate reductase): acts upstream of or within, IEA

Identifier: GO:0006545
Synonyms: glycine anabolism; glycine biosynthesis; glycine formation; glycine synthesis
Parent terms: is a glycine metabolic process; is a serine family amino acid biosynthetic process; is a proteinogenic amino acid biosynthetic process
